Organism: Escherichia coli K-12
Source: Gene Ontology annotations
Aspect: biological process
Evidence codes: NAS non-traceable author statement

Genes annotated directly (3):
- yiaM (2,3-diketo-L-gulonate:Na(+) symporter - membrane subunit): involved in, NAS PMID:15870475
- yiaN (2,3-diketo-L-gulonate:Na(+) symporter - membrane subunit): involved in, NAS PMID:15870475
- yiaO (2,3-diketo-L-gulonate:Na(+) symporter - periplasmic binding protein): involved in, NAS PMID:15870475

Complexes and other annotated entities (1):
- YiaMNO tripartite ATP-independent periplasmic transporter complex: involved in, NAS PMID:15870475

GO term: cellular response to salt
Any process that results in a change in state or activity of a cell (in terms of movement, secretion, enzyme production, gene expression, etc.) as a result of a salt stimulus.
Identifier: GO:1902075
Parent terms: is a cellular response to chemical stimulus; is a response to salt
